Organism: Homo sapiens
Source: Gene Ontology annotations (part 3 of 3)
Aspect: biological process
Evidence codes: IBA biological aspect of ancestor; IEA electronic annotation; ISS sequence or structural similarity; NAS non-traceable author statement

Complexes and other annotated entities, continued:
- non-protein coding lnc-MBOAT1-11:1: involved in, IEA
- non-protein coding lnc-MC2R-3:1: involved in, IEA
- non-protein coding lnc-MCL1-1:1: involved in, IEA
- non-protein coding lnc-MCL1-2:1: involved in, IEA
- non-protein coding lnc-MCL1-2:2: involved in, IEA
- non-protein coding lnc-MCM8-2:1: involved in, IEA
- non-protein coding lnc-MDGA1-3:1: involved in, IEA
- non-protein coding lnc-ME3-3:1: involved in, IEA
- non-protein coding lnc-MED14-8:1: involved in, IEA
- non-protein coding lnc-MED27-3:1: involved in, IEA
- non-protein coding lnc-MED29-1:1: involved in, IEA
- non-protein coding lnc-MEF2A-4:3: involved in, IEA
- non-protein coding lnc-METTL16-10:1: involved in, IEA
- non-protein coding lnc-METTL22-4:1: involved in, IEA
- non-protein coding lnc-MEX3C-3:1: involved in, IEA
- non-protein coding lnc-MEX3D-1:1: involved in, IEA
- non-protein coding lnc-MFAP3-2:1: involved in, IEA
- non-protein coding lnc-MFSD13A-4:1: involved in, IEA
- non-protein coding lnc-MISP3-6:1: involved in, IEA
- non-protein coding lnc-MKRN3-6:1: involved in, IEA
- non-protein coding lnc-MLF2-1:1: involved in, IEA
- non-protein coding lnc-MLXIP-12:12: involved in, IEA
- non-protein coding lnc-MLXIP-12:6: involved in, IEA
- non-protein coding lnc-MLXIP-12:7: involved in, IEA
- non-protein coding lnc-MLXIP-12:8: involved in, IEA
- non-protein coding lnc-MLXIP-12:9: involved in, IEA
- non-protein coding lnc-MOGAT2-2:1: involved in, IEA
- non-protein coding lnc-MPDZ-8:1: involved in, IEA
- non-protein coding lnc-MPEG1-3:1: involved in, IEA
- non-protein coding lnc-MPEG1-7:1: involved in, IEA
- non-protein coding lnc-MRPL3-2:11: involved in, IEA
- non-protein coding lnc-MRPL40-5:1: involved in, IEA
- non-protein coding lnc-MRPL58-2:1: involved in, IEA
- non-protein coding lnc-MRPS22-4:1: involved in, IEA
- non-protein coding lnc-MRPS30-10:1: involved in, IEA
- non-protein coding lnc-MRPS5-5:1: involved in, IEA
- non-protein coding lnc-MSANTD3-3:1: involved in, IEA
- non-protein coding lnc-MTAP-5:1: involved in, IEA
- non-protein coding lnc-MTHFD2L-2:1: involved in, IEA
- non-protein coding lnc-MXD4-2:1: involved in, IEA
- non-protein coding lnc-MYCBP2-3:1: involved in, IEA
- non-protein coding lnc-MYO5B-1:1: involved in, IEA
- non-protein coding lnc-MYOCOS-1:1: involved in, IEA
- non-protein coding lnc-MYOM1-7:1: involved in, IEA
- non-protein coding lnc-NAA15-3:1: involved in, IEA
- non-protein coding lnc-NABP2-3:1: involved in, IEA
- non-protein coding lnc-NATD1-3:1: involved in, IEA
- non-protein coding lnc-NBAS-12:1: involved in, IEA
- non-protein coding lnc-NDUFAF3-3:1: involved in, IEA
- non-protein coding lnc-NDUFAF4-1:1: involved in, IEA
- non-protein coding lnc-NDUFB11-4:1: involved in, IEA
- non-protein coding lnc-NEDD4-1:1: involved in, IEA
- non-protein coding lnc-NEK2-3:1: involved in, IEA
- non-protein coding lnc-NEMF-1:6: involved in, IEA
- non-protein coding lnc-NEMF-2:1: involved in, IEA
- non-protein coding lnc-NEMF-2:2: involved in, IEA
- non-protein coding lnc-NF1-2:1: involved in, IEA
- non-protein coding lnc-NF1-6:1: involved in, IEA
- non-protein coding lnc-NFE2-1:1: involved in, IEA
- non-protein coding lnc-NFYC-1:1: involved in, IEA
- non-protein coding lnc-NGRN-1:2: involved in, IEA
- non-protein coding lnc-NHSL2-4:1: involved in, IEA
- non-protein coding lnc-NKX6-1-7:1: involved in, IEA
- non-protein coding lnc-NOCT-13:2: involved in, IEA
- non-protein coding lnc-NOL4L-2:1: involved in, IEA
- non-protein coding lnc-NOP58-3:1: involved in, IEA
- non-protein coding lnc-NPBWR1-10:1: involved in, IEA
- non-protein coding lnc-NPR1-1:1: involved in, IEA
- non-protein coding lnc-NR1I2-5:1: involved in, IEA
- non-protein coding lnc-NRN1-2:1: involved in, IEA
- non-protein coding lnc-NT5M-6:1: involved in, IEA
- non-protein coding lnc-NTAN1-5:1: involved in, IEA
- non-protein coding lnc-NUDT12-12:1: involved in, IEA
- non-protein coding lnc-NUP155-2:1: involved in, IEA
- non-protein coding lnc-NUP210L-1:1: involved in, IEA
- non-protein coding lnc-NUP85-2:1: involved in, IEA
- non-protein coding lnc-NUTM1-5:6: involved in, IEA
- non-protein coding lnc-NXPH2-3:10: involved in, IEA
- non-protein coding lnc-NXPH2-3:11: involved in, IEA
- non-protein coding lnc-NXPH2-3:5: involved in, IEA
- non-protein coding lnc-ODF3L1-3:1: involved in, IEA
- non-protein coding lnc-OLFM4-7:1: involved in, IEA
- non-protein coding lnc-OR2J1-14:1: involved in, IEA
- non-protein coding lnc-OR2J1-14:2: involved in, IEA
- non-protein coding lnc-ORC3-5:1: involved in, IEA
- non-protein coding lnc-OTX2-6:1: involved in, IEA
- non-protein coding lnc-OXT-2:1: involved in, IEA
- non-protein coding lnc-P2RY4-2:1: involved in, IEA
- non-protein coding lnc-PABPC4L-12:1: involved in, IEA
- non-protein coding lnc-PAG1-6:1: involved in, IEA
- non-protein coding lnc-PAPOLG-3:1: involved in, IEA
- non-protein coding lnc-PAWR-8:1: involved in, IEA
- non-protein coding lnc-PCDH20-19:1: involved in, IEA
- non-protein coding lnc-PCDHGC4-1:1: involved in, IEA
- non-protein coding lnc-PDE3B-6:1: involved in, IEA
- non-protein coding lnc-PDE6D-5:1: involved in, IEA
- non-protein coding lnc-PDK4-1:1: involved in, IEA
- non-protein coding lnc-PDYN-1:10: involved in, IEA
- non-protein coding lnc-PDYN-1:12: involved in, IEA
- non-protein coding lnc-PDYN-1:9: involved in, IEA
- non-protein coding lnc-PDZRN4-2:1: involved in, IEA
- non-protein coding lnc-PEA15-1:6: involved in, IEA
- non-protein coding lnc-PEPD-5:1: involved in, IEA
- non-protein coding lnc-PGD-4:1: involved in, IEA
- non-protein coding lnc-PGPEP1-1:1: involved in, IEA
- non-protein coding lnc-PGR-6:1: involved in, IEA
- non-protein coding lnc-PHLDA1-3:1: involved in, IEA
- non-protein coding lnc-PIGL-2:1: involved in, IEA
- non-protein coding lnc-PIGN-8:1: involved in, IEA
- non-protein coding lnc-PITPNB-7:1: involved in, IEA
- non-protein coding lnc-PKIB-1:1: involved in, IEA
- non-protein coding lnc-PLA2G5-2:1: involved in, IEA
- non-protein coding lnc-PLCZ1-2:1: involved in, IEA
- non-protein coding lnc-PLEKHM1-5:1: involved in, IEA
- non-protein coding lnc-PLIN2-2:1: involved in, IEA
- non-protein coding lnc-PLXNC1-2:1: involved in, IEA
- non-protein coding lnc-PLXNC1-4:1: involved in, IEA
- non-protein coding lnc-PM20D2-2:1: involved in, IEA
- non-protein coding lnc-PMAIP1-6:1: involved in, IEA
- non-protein coding lnc-PMCH-1:1: involved in, IEA
- non-protein coding lnc-PMS2-5:1: involved in, IEA
- non-protein coding lnc-PNRC1-1:1: involved in, IEA
- non-protein coding lnc-POLR3A-3:1: involved in, IEA
- non-protein coding lnc-POTEB2-9:1: involved in, IEA
- non-protein coding lnc-PPARGC1B-2:1: involved in, IEA
- non-protein coding lnc-PPIC-4:1: involved in, IEA
- non-protein coding lnc-PPM1D-3:1: involved in, IEA
- non-protein coding lnc-PPM1D-8:1: involved in, IEA
- non-protein coding lnc-PPP1R1C-3:1: involved in, IEA
- non-protein coding lnc-PPP1R32-3:1: involved in, IEA
- non-protein coding lnc-PPP4R1-14:1: involved in, IEA
- non-protein coding lnc-PPP4R3C-2:6: involved in, IEA
- non-protein coding lnc-PQLC2-5:1: involved in, IEA
- non-protein coding lnc-PRAG1-9:1: involved in, IEA
- non-protein coding lnc-PRDM6-1:1: involved in, IEA
- non-protein coding lnc-PSIP1-2:1: involved in, IEA
- non-protein coding lnc-PSMD12-1:1: involved in, IEA
- non-protein coding lnc-PTAFR-3:1: involved in, IEA
- non-protein coding lnc-PTBP2-3:1: involved in, IEA
- non-protein coding lnc-PTPRM-2:1: involved in, IEA
- non-protein coding lnc-PUS10-3:1: involved in, IEA
- non-protein coding lnc-PXT1-1:1: involved in, IEA
- non-protein coding lnc-QKI-9:1: involved in, IEA
- non-protein coding lnc-RAB2B-1:1: involved in, IEA
- non-protein coding lnc-RAB3GAP2-7:1: involved in, IEA
- non-protein coding lnc-RAD23B-10:5: involved in, IEA
- non-protein coding lnc-RAD23B-10:6: involved in, IEA
- non-protein coding lnc-RAD23B-21:3: involved in, IEA
- non-protein coding lnc-RALGAPA2-3:1: involved in, IEA
- non-protein coding lnc-RALGAPA2-9:1: involved in, IEA
- non-protein coding lnc-RALGDS-2:3: involved in, IEA
- non-protein coding lnc-RALGDS-2:4: involved in, IEA
- non-protein coding lnc-RAP1GAP2-5:3: involved in, IEA
- non-protein coding lnc-RAP2B-5:1: involved in, IEA
- non-protein coding lnc-RARRES2-6:1: involved in, IEA
- non-protein coding lnc-RBBP6-1:4: involved in, IEA
- non-protein coding lnc-RBBP6-1:5: involved in, IEA
- non-protein coding lnc-RBM4B-2:1: involved in, IEA
- non-protein coding lnc-RBP1-4:1: involved in, IEA
- non-protein coding lnc-RCC1L-5:1: involved in, IEA
- non-protein coding lnc-RDH11-5:1: involved in, IEA
- non-protein coding lnc-REST-8:1: involved in, IEA
- non-protein coding lnc-RETREG2-3:1: involved in, IEA
- non-protein coding lnc-RFX5-2:1: involved in, IEA
- non-protein coding lnc-RHEB-1:1: involved in, IEA
- non-protein coding lnc-RHOB-12:1: involved in, IEA
- non-protein coding lnc-RHOBTB2-3:1: involved in, IEA
- non-protein coding lnc-RIF1-1:1: involved in, IEA
- non-protein coding lnc-RIPOR3-3:1: involved in, IEA
- non-protein coding lnc-RIPOR3-4:1: involved in, IEA
- non-protein coding lnc-RLIM-6:1: involved in, IEA
- non-protein coding lnc-RNASE2-2:1: involved in, IEA
- non-protein coding lnc-RNF169-1:1: involved in, IEA
- non-protein coding lnc-RNF175-1:1: involved in, IEA
- non-protein coding lnc-RNF222-4:1: involved in, IEA
- non-protein coding lnc-RNF44-1:1: involved in, IEA
- non-protein coding lnc-ROBO2-7:1: involved in, IEA
- non-protein coding lnc-RP9-4:1: involved in, IEA
- non-protein coding lnc-RPA4-1:1: involved in, IEA
- non-protein coding lnc-RPS17-3:2: involved in, IEA
- non-protein coding lnc-RPS20-1:1: involved in, IEA
- non-protein coding lnc-RPS20-2:1: involved in, IEA
- non-protein coding lnc-RPS25-1:23: involved in, IEA
- non-protein coding lnc-RPS4X-1:1: involved in, IEA
- non-protein coding lnc-RPS6KA2-2:1: involved in, IEA
- non-protein coding lnc-RSPH10B-1:1: involved in, IEA
- non-protein coding lnc-RSPH14-3:1: involved in, IEA
- non-protein coding lnc-RTL4-1:1: involved in, IEA
- non-protein coding lnc-RTN4IP1-4:1: involved in, IEA
- non-protein coding lnc-RTP4-1:1: involved in, IEA
- non-protein coding lnc-RTP4-1:4: involved in, IEA
- non-protein coding lnc-RUNDC1-3:1: involved in, IEA
- non-protein coding lnc-S100A16-2:1: involved in, IEA
- non-protein coding lnc-S100A6-1:1: involved in, IEA
- non-protein coding lnc-SAMD9-1:1: involved in, IEA
- non-protein coding lnc-SAP25-4:1: involved in, IEA
- non-protein coding lnc-SAP30L-3:1: involved in, IEA
- non-protein coding lnc-SCARF1-2:1: involved in, IEA
- non-protein coding lnc-SCARF2-4:1: involved in, IEA
- non-protein coding lnc-SCG2-2:1: involved in, IEA
- non-protein coding lnc-SCRIB-1:2: involved in, IEA
- non-protein coding lnc-SCYL3-1:1: involved in, IEA
- non-protein coding lnc-SEC22A-14:1: involved in, IEA
- non-protein coding lnc-SEMA4B-4:1: involved in, IEA
- non-protein coding lnc-SERPINE3-3:1: involved in, IEA
- non-protein coding lnc-SERTAD2-9:1: involved in, IEA
- non-protein coding lnc-SET-1:1: involved in, IEA
- non-protein coding lnc-SETBP1-7:1: involved in, IEA
- non-protein coding lnc-SETD6-10:1: involved in, IEA
- non-protein coding lnc-SETSIP-5:1: involved in, IEA
- non-protein coding lnc-SFI1-5:1: involved in, IEA
- non-protein coding lnc-SFPQ-6:1: involved in, IEA
- non-protein coding lnc-SH2D6-2:1: involved in, IEA
- non-protein coding lnc-SH2D6-6:1: involved in, IEA
- non-protein coding lnc-SHISA6-2:1: involved in, IEA
- non-protein coding lnc-SHISAL2B-2:1: involved in, IEA
- non-protein coding lnc-SIDT1-2:1: involved in, IEA
- non-protein coding lnc-SIGIRR-4:1: involved in, IEA
- non-protein coding lnc-SIPA1L1-2:10: involved in, IEA
- non-protein coding lnc-SIRPA-5:1: involved in, IEA
- non-protein coding lnc-SIX2-9:1: involved in, IEA
- non-protein coding lnc-SLC10A3-2:1: involved in, IEA
- non-protein coding lnc-SLC11A2-4:1: involved in, IEA
- non-protein coding lnc-SLC16A2-1:1: involved in, IEA
- non-protein coding lnc-SLC1A4-4:1: involved in, IEA
- non-protein coding lnc-SLC22A6-1:1: involved in, IEA
- non-protein coding lnc-SLC25A10-1:1: involved in, IEA
- non-protein coding lnc-SLC25A29-2:1: involved in, IEA
- non-protein coding lnc-SLC25A5-2:1: involved in, IEA
- non-protein coding lnc-SLC29A4-5:5: involved in, IEA
- non-protein coding lnc-SLC29A4-5:9: involved in, IEA
- non-protein coding lnc-SLC2A7-1:1: involved in, IEA
- non-protein coding lnc-SLC35E1-2:1: involved in, IEA
- non-protein coding lnc-SLC35G5-1:1: involved in, IEA
- non-protein coding lnc-SLC38A11-3:1: involved in, IEA
- non-protein coding lnc-SLC46A3-7:1: involved in, IEA
- non-protein coding lnc-SLC4A1-3:1: involved in, IEA
- non-protein coding lnc-SLC51A-11:1: involved in, IEA
- non-protein coding lnc-SLC7A9-2:1: involved in, IEA
- non-protein coding lnc-SLC9A3R2-2:1: involved in, IEA
- non-protein coding lnc-SLC9A8-2:1: involved in, IEA
- non-protein coding lnc-SLCO5A1-7:1: involved in, IEA
- non-protein coding lnc-SMIM1-1:1: involved in, IEA
- non-protein coding lnc-SMIM26-4:1: involved in, IEA
- non-protein coding lnc-SNRNP70-1:1: involved in, IEA
- non-protein coding lnc-SNX19-2:1: involved in, IEA
- non-protein coding lnc-SOCS2-1:2: involved in, IEA
- non-protein coding lnc-SOCS2-1:3: involved in, IEA
- non-protein coding lnc-SOCS2-7:1: involved in, IEA
- non-protein coding lnc-SOCS3-1:1: involved in, IEA
- non-protein coding lnc-SOCS6-9:1: involved in, IEA
- non-protein coding lnc-SOS1-2:1: involved in, IEA
- non-protein coding lnc-SOX17-2:1: involved in, IEA
- non-protein coding lnc-SOX2-4:1: involved in, IEA
- non-protein coding lnc-SP140L-7:1: involved in, IEA
- non-protein coding lnc-SP8-4:1: involved in, IEA
- non-protein coding lnc-SPATA31A3-2:1: involved in, IEA
- non-protein coding lnc-SPATA31A6-2:1: involved in, IEA
- non-protein coding lnc-SPATA31A6-3:2: involved in, IEA
- non-protein coding lnc-SPATA31A7-12:1: involved in, IEA
- non-protein coding lnc-SPATA8-11:1: involved in, IEA
- non-protein coding lnc-SPDEF-1:1: involved in, IEA
- non-protein coding lnc-SPECC1-3:1: involved in, IEA
- non-protein coding lnc-SPINK2-2:1: involved in, IEA
- non-protein coding lnc-SPINK4-4:10: involved in, IEA
- non-protein coding lnc-SPINK4-4:4: involved in, IEA
- non-protein coding lnc-SPINK4-4:5: involved in, IEA
- non-protein coding lnc-SPINK4-4:6: involved in, IEA
- non-protein coding lnc-SPINT2-3:1: involved in, IEA
- non-protein coding lnc-SPOPL-17:1: involved in, IEA
- non-protein coding lnc-SPRED2-12:1: involved in, IEA
- non-protein coding lnc-SPRTN-1:1: involved in, IEA
- non-protein coding lnc-SRD5A3-7:1: involved in, IEA
- non-protein coding lnc-SRR-6:1: involved in, IEA
- non-protein coding lnc-SRSF11-3:1: involved in, IEA
- non-protein coding lnc-SRSF6-8:1: involved in, IEA
- non-protein coding lnc-SS18-4:1: involved in, IEA
- non-protein coding lnc-SSR1-2:1: involved in, IEA
- non-protein coding lnc-STAT5B-2:1: involved in, IEA
- non-protein coding lnc-STIM2-8:1: involved in, IEA
- non-protein coding lnc-STK39-4:1: involved in, IEA
- non-protein coding lnc-STOX2-10:1: involved in, IEA
- non-protein coding lnc-STOX2-7:1: involved in, IEA
- non-protein coding lnc-STX17-3:1: involved in, IEA
- non-protein coding lnc-STX8-1:2: involved in, IEA
- non-protein coding lnc-STYX-7:1: involved in, IEA
- non-protein coding lnc-SUCLA2-11:1: involved in, IEA
- non-protein coding lnc-SULF1-3:14: involved in, IEA
- non-protein coding lnc-SUMF1-15:1: involved in, IEA
- non-protein coding lnc-SUMO1-6:1: involved in, IEA
- non-protein coding lnc-SUMO4-4:1: involved in, IEA
- non-protein coding lnc-SUSD1-4:1: involved in, IEA
- non-protein coding lnc-SUSD1-5:1: involved in, IEA
- non-protein coding lnc-TACSTD2-1:1: involved in, IEA
- non-protein coding lnc-TAMM41-3:1: involved in, IEA
- non-protein coding lnc-TANK-6:1: involved in, IEA
- non-protein coding lnc-TARSL2-5:1: involved in, IEA
- non-protein coding lnc-TBC1D22B-1:1: involved in, IEA
- non-protein coding lnc-TBC1D28-3:1: involved in, IEA
- non-protein coding lnc-TBC1D2B-5:1: involved in, IEA
- non-protein coding lnc-TBPL1-4:1: involved in, IEA
- non-protein coding lnc-TCF7L2-7:1: involved in, IEA
- non-protein coding lnc-TDRD15-10:1: involved in, IEA
- non-protein coding lnc-TECR-2:2: involved in, IEA
- non-protein coding lnc-TECR-3:1: involved in, IEA
- non-protein coding lnc-TET2-6:1: involved in, IEA
- non-protein coding lnc-TEX51-2:5: involved in, IEA
- non-protein coding lnc-TFAP2C-5:1: involved in, IEA
- non-protein coding lnc-TGFB1-2:1: involved in, IEA
- non-protein coding lnc-TGFB3-9:1: involved in, IEA
- non-protein coding lnc-TGM2-1:1: involved in, IEA
- non-protein coding lnc-THRB-5:1: involved in, IEA
- non-protein coding lnc-TIMM21-6:1: involved in, IEA
- non-protein coding lnc-TIMM21-7:1: involved in, IEA
- non-protein coding lnc-TLDC2-2:1: involved in, IEA
- non-protein coding lnc-TM4SF19-1:1: involved in, IEA
- non-protein coding lnc-TMA7-2:1: involved in, IEA
- non-protein coding lnc-TMED10-5:1: involved in, IEA
- non-protein coding lnc-TMEM139-2:1: involved in, IEA
- non-protein coding lnc-TMEM139-3:1: involved in, IEA
- non-protein coding lnc-TMEM14A-7:2: involved in, IEA
- non-protein coding lnc-TMEM167B-4:2: involved in, IEA
- non-protein coding lnc-TMEM167B-4:3: involved in, IEA
- non-protein coding lnc-TMEM17-11:1: involved in, IEA
- non-protein coding lnc-TMEM181-3:1: involved in, IEA
- non-protein coding lnc-TMEM184C-3:1: involved in, IEA
- non-protein coding lnc-TMEM212-5:1: involved in, IEA
- non-protein coding lnc-TMEM212-5:2: involved in, IEA
- non-protein coding lnc-TMEM87B-1:1: involved in, IEA
- non-protein coding lnc-TMEM87B-3:1: involved in, IEA
- non-protein coding lnc-TNK2-4:1: involved in, IEA
- non-protein coding lnc-TOMM34-2:1: involved in, IEA
- non-protein coding lnc-TP53BP1-3:1: involved in, IEA
- non-protein coding lnc-TRAIP-1:1: involved in, IEA
- non-protein coding lnc-TRAM1-3:1: involved in, IEA
- non-protein coding lnc-TRIB1-11:1: involved in, IEA
- non-protein coding lnc-TRIM45-1:10: involved in, IEA
- non-protein coding lnc-TRIM45-1:12: involved in, IEA
- non-protein coding lnc-TRIM45-1:15: involved in, IEA
- non-protein coding lnc-TRIM45-1:4: involved in, IEA
- non-protein coding lnc-TRIM45-1:5: involved in, IEA
- non-protein coding lnc-TRIM45-1:6: involved in, IEA
- non-protein coding lnc-TRIM56-1:1: involved in, IEA
- non-protein coding lnc-TRMT1-1:1: involved in, IEA
- non-protein coding lnc-TRMT2B-1:1: involved in, IEA
- non-protein coding lnc-TRPC3-3:1: involved in, IEA
- non-protein coding lnc-TRPV2-7:1: involved in, IEA
- non-protein coding lnc-TRPV4-3:1: involved in, IEA
- non-protein coding lnc-TRUB2-6:4: involved in, IEA
- non-protein coding lnc-TSPAN3-3:1: involved in, IEA
- non-protein coding lnc-TTC3-3:1: involved in, IEA
- non-protein coding lnc-TTC9-2:1: involved in, IEA
- non-protein coding lnc-TTPA-8:1: involved in, IEA
- non-protein coding lnc-TUBA1C-1:14: involved in, IEA
- non-protein coding lnc-TUBA1C-1:15: involved in, IEA
- non-protein coding lnc-TUBB-15:1: involved in, IEA
- non-protein coding lnc-TUBB8-4:1: involved in, IEA
- non-protein coding lnc-TYW1-2:1: involved in, IEA
- non-protein coding lnc-TYW1B-4:1: involved in, IEA
- non-protein coding lnc-TYW5-4:1: involved in, IEA
- non-protein coding lnc-UBALD1-2:1: involved in, IEA
- non-protein coding lnc-UBE2K-2:14: involved in, IEA
- non-protein coding lnc-UBE2K-2:15: involved in, IEA
- non-protein coding lnc-UBE2K-2:16: involved in, IEA
- non-protein coding lnc-UGT8-6:1: involved in, IEA
- non-protein coding lnc-ULK4-14:1: involved in, IEA
- non-protein coding lnc-ULK4-14:2: involved in, IEA
- non-protein coding lnc-UQCRFS1-11:1: involved in, IEA
- non-protein coding lnc-URAD-1:1: involved in, IEA
- non-protein coding lnc-USP8-4:1: involved in, IEA
- non-protein coding lnc-USP9Y-9:1: involved in, IEA
- non-protein coding lnc-VANGL1-2:1: involved in, IEA
- non-protein coding lnc-VPS41-5:1: involved in, IEA
- non-protein coding lnc-VSX2-3:1: involved in, IEA
- non-protein coding lnc-WBP4-3:1: involved in, IEA
- non-protein coding lnc-WDCP-1:1: involved in, IEA
- non-protein coding lnc-WDR73-14:1: involved in, IEA
- non-protein coding lnc-WDYHV1-1:2: involved in, IEA
- non-protein coding lnc-WNK1-2:1: involved in, IEA
- non-protein coding lnc-XRCC2-12:2: involved in, IEA
- non-protein coding lnc-XRCC2-7:1: involved in, IEA
- non-protein coding lnc-YEATS4-2:1: involved in, IEA
- non-protein coding lnc-YWHAB-1:1: involved in, IEA
- non-protein coding lnc-YWHAB-1:2: involved in, IEA
- non-protein coding lnc-ZBTB10-6:1: involved in, IEA
- non-protein coding lnc-ZBTB18-3:1: involved in, IEA
- non-protein coding lnc-ZBTB20-7:1: involved in, IEA
- non-protein coding lnc-ZBTB45-2:4: involved in, IEA
- non-protein coding lnc-ZBTB8B-1:1: involved in, IEA
- non-protein coding lnc-ZC3H12B-10:1: involved in, IEA
- non-protein coding lnc-ZCCHC9-1:1: involved in, IEA
- non-protein coding lnc-ZDHHC18-2:1: involved in, IEA
- non-protein coding lnc-ZFP64-8:1: involved in, IEA
- non-protein coding lnc-ZFP90-3:5: involved in, IEA
- non-protein coding lnc-ZFYVE1-4:1: involved in, IEA
- non-protein coding lnc-ZFYVE26-4:1: involved in, IEA
- non-protein coding lnc-ZFYVE26-5:1: involved in, IEA
- non-protein coding lnc-ZIC3-1:1: involved in, IEA
- non-protein coding lnc-ZMYM5-2:1: involved in, IEA
- non-protein coding lnc-ZNF143-3:1: involved in, IEA
- non-protein coding lnc-ZNF224-1:1: involved in, IEA
- non-protein coding lnc-ZNF286A-12:1: involved in, IEA
- non-protein coding lnc-ZNF337-2:1: involved in, IEA
- non-protein coding lnc-ZNF33A-11:1: involved in, IEA
- non-protein coding lnc-ZNF365-2:1: involved in, IEA
- non-protein coding lnc-ZNF366-6:3: involved in, IEA
- non-protein coding lnc-ZNF366-6:4: involved in, IEA
- non-protein coding lnc-ZNF366-9:1: involved in, IEA
- non-protein coding lnc-ZNF492-7:2: involved in, IEA
- non-protein coding lnc-ZNF517-1:1: involved in, IEA
- non-protein coding lnc-ZNF653-1:1: involved in, IEA
- non-protein coding lnc-ZNF683-5:1: involved in, IEA
- non-protein coding lnc-ZNF704-2:1: involved in, IEA
- non-protein coding lnc-ZNF706-10:1: involved in, IEA
- non-protein coding lnc-ZNF717-8:1: involved in, IEA
- non-protein coding lnc-ZNF786-2:1: involved in, IEA
- non-protein coding lnc-ZNF786-2:2: involved in, IEA
- non-protein coding lnc-ZSCAN10-3:22: involved in, IEA
- non-protein coding lnc-ZSCAN10-3:27: involved in, IEA
- non-protein coding lnc-ZSCAN10-3:28: involved in, IEA
- non-protein coding lnc-ZSCAN10-3:29: involved in, IEA
- non-protein coding lnc-ZSCAN10-3:30: involved in, IEA
- non-protein coding lnc-ZSCAN10-3:32: involved in, IEA
- non-protein coding lnc-ZSCAN10-3:34: involved in, IEA
- non-protein coding lnc-ZSCAN10-3:35: involved in, IEA
- non-protein coding lnc-ZSCAN10-3:46: involved in, IEA
- non-protein coding lnc-ZSCAN10-3:47: involved in, IEA
- non-protein coding lnc-ZSCAN10-3:48: involved in, IEA
- non-protein coding lnc-ZSCAN2-5:11: involved in, IEA
- non-protein coding lnc-ZYG11B-1:1: involved in, IEA
- novel transcript: involved in, IEA
- novel transcript, antisense MYO1D: involved in, IEA
- novel transcript, antisense to ADAM11 and DBF4B and LOF:DBF4B: involved in, IEA
- novel transcript, antisense to COL8A1: involved in, IEA
- novel transcript, antisense to EFCC1: involved in, IEA
- novel transcript, antisense to FAM172A: involved in, IEA
- novel transcript, antisense to GRIN2A and RP11- 89D3.2: involved in, IEA
- novel transcript, antisense to MASP1: involved in, IEA
- novel transcript, antisense to MASP1 (ENSG00000291558.1): involved in, IEA
- novel transcript, antisense to P2RX7: involved in, IEA
- novel transcript, antisense to SHANK3: involved in, IEA
- novel transcript, antisense to SYNE1: involved in, IEA
- novel transcript, sense overlapping SMTN: involved in, IEA
- PREDICTED lncRNA (TCONS_00050494): involved in, IEA
- PREDICTED lncRNA (TCONS_00100427): involved in, IEA
- PREDICTED lncRNA (TCONS_00100428): involved in, IEA
- PREDICTED lncRNA (TCONS_00139074): involved in, IEA
- PREDICTED lncRNA (TCONS_00238603): involved in, IEA
- PREDICTED lncRNA (TCONS_00251177): involved in, IEA
- PREDICTED lncRNA (TCONS_00251182): involved in, IEA
- PREDICTED lncRNA (TCONS_00271148): involved in, IEA
- RNASEH2B antisense RNA 1: involved in, IEA
- Signal recognition particle: involved in, NAS PMID:34208095
- Signal recognition particle receptor complex: involved in, NAS PMID:16439358
- signal recognition particle RNA: involved in, IEA
- SNAP25 antisense RNA 1: involved in, IEA
- SNAP25 antisense RNA 1 (SNAP25-AS1): involved in, IEA
- SRP RNA (124-mer) from Homo sapiens (PDB 4P3E, chain A): involved in, IEA
- SRP RNA 7SL from Homo sapiens (PDB 7NFX, chain 1): involved in, IEA
- SRP RNA 7SL from Homo sapiens (PDB 7QWQ, chain 1): involved in, IEA
- SRP RNA from Homo sapiens (PDB 3KTV, chain C): involved in, IEA
- TTC9 divergent transcript (TTC9-DT): involved in, IEA
- uncharacterized LOC101060445 (LOC101060445): involved in, IEA
- ZNF205 antisense RNA 1 (ZNF205-AS1): involved in, IEA
- ZNF205 antisense RNA 1, transcript variant 2 (ZNF205-AS1): involved in, IEA
- ZNF213 antisense RNA 1 (head to head): involved in, IEA

GO term: SRP-dependent cotranslational protein targeting to membrane, signal sequence recognition
The process in which SRP binds to the signal peptide in a nascent protein, causing protein elongation to pause, during cotranslational membrane targeting.
Identifier: GO:0006617
Synonyms: signal sequence recognition during SRP-dependent cotranslational protein targeting to membrane; SRP-dependent cotranslational membrane targeting, signal sequence recognition; SRP-dependent cotranslational protein-membrane targeting, signal sequence recognition
Parent terms: is a protein-containing complex assembly; part of SRP-dependent cotranslational protein targeting to membrane
